Relations of Homo sapiens TRAF3IP2 in curated interaction databases, through Pathway Commons

TRAF3IP2 interacts with BEX5 (BioGRID) [PMID 33961781]; CD40 (BioGRID/HPRD) [PMID 12089335, 15485634, 24120361]; CHUK (BioGRID/HPRD) [PMID 10962033, 12943667]; COP1 (BioGRID) [PMID 37689310]; DNAJB3 (BioGRID) [PMID 33961781]; ELAVL1 (BioGRID) [PMID 23772036]; FHL3 (IntAct/BioGRID) [PMID 25416956]; GOLGA2 (IntAct/BioGRID) [PMID 21516116]; HSD17B10 (BioGRID) [PMID 22496890]; HSP90AA1 (BioGRID) [PMID 24120361, 25024377]; HSPA4 (BioGRID) [PMID 24120361]; IKBKB (BioGRID/HPRD) [PMID 10962033, 12943667, 24561578]; IKBKE (BioGRID) [PMID 22851696, 23066157]; IKBKG (BIND/BioGRID/HPRD) [PMID 10962024, 10962033, 12133833, 12943667]; IL17A (BioGRID) [PMID 19825828]; IL17RA (BioGRID) [PMID 17277779, 24120361, 25202827, 28219902, 32350852]; IL17RB (BioGRID) [PMID 24120361]; IL17RC (BioGRID) [PMID 24120361]; INVS (IntAct/BioGRID) [PMID 27173435]; IRF3 (BioGRID) [PMID 23066157]; MAP3K7 (BioGRID/HPRD) [PMID 12089335, 17277779]; MDFI (IntAct/BioGRID/HPRD) [PMID 16189514]; MMGT1 (IntAct/BioGRID) [PMID 26496610]; MRPL28 (IntAct/BioGRID) [PMID 25416956]; QPRT (IntAct/BioGRID) [PMID 26186194, 28514442, 33961781].
TRAF3IP2 interacts with RIMBP3 (IntAct/BioGRID) [PMID 25416956]; SPINDOC (BioGRID) [PMID 33961781]; SRSF1 (IntAct/BioGRID) [PMID 21822258, 23772036]; STK16 (IntAct/BioGRID) [PMID 25416956]; SYK (BioGRID) [PMID 25202827]; TBK1 (BioGRID) [PMID 22851696]; TLE3 (BioGRID) [PMID 37689310]; TNFRSF13C (BioGRID) [PMID 15485634]; TRAF1 (HPRD) [PMID 12089335]; TRAF2 (IntAct/BioGRID/HPRD) [PMID 15485634, 16189514, 21822258, 30892082]; TRAF3 (BioGRID/HPRD) [PMID 12089335, 15485634, 24120361]; TRAF5 (IntAct/BioGRID/HPRD) [PMID 12089335, 21822258, 30892082]; TRAF6 (IntAct/BioGRID/HPRD) [PMID 12459498, 17277779, 19825828, 20953186, 21516116, 21822258 and 7 more]; TRIM55 (IntAct/BioGRID) [PMID 31391242]; TRIM63 (BioGRID) [PMID 31391242]; TRIP6 (IntAct/BioGRID) [PMID 25416956]; UBC (BioGRID) [PMID 19825828]; UBE2V1 (BioGRID) [PMID 19825828].